Organism: Homo sapiens
Source: Harmonizome dataset CTD Gene-Disease Associations
Set type: disease
Association: gene-disease associations by manual literature curation
Measurement: association by literature curation

Genes (42):
HMBS, IGF1, CCL2, TNF, RELA, PGRMC1, TP53, BCL2, CYP2C19, FOS, IL6, CAT, BAX, CYP1A1, TGFB1, ST13, NR3C1, ME1, CASP3, CCND1, CTSB, ESR1, COL1A2, ROCK1, MAPK3,
MAPK1, CYP1A2, DDIT3, HSPD1, CDKN1A, MMP1, GSR, EFNA1, ABCB7, ADIPOQ, MYC, BCL2L1, CALM1, GUSB, NR1I2, CYP17A1, ICAM1

Gene list: Porphyria, Acute Intermittent
Link: http://ctdbase.org/detail.go?type=disease&acc=MESH:D017118
